Organism: Caenorhabditis elegans
Source: Alliance of Genome Resources disease annotations
Evidence codes: IEA electronic annotation

Associated genes (1):
- nex-3 (Annexin): marker via orthology, IEA based on ANXA1 (Hsa)

Disease: paranasal sinus benign neoplasm
Identifier: DOID:1350
Parent terms: is a respiratory system benign neoplasm; is a Paranasal Sinus Neoplasms
